Organism: Candida parapsilosis CDC317
Source: Gene Ontology annotations
Aspect: biological process
Evidence codes: IEA electronic annotation

Genes annotated directly (1):
- SPE1 (ornithine decarboxylase): acts upstream of or within, IEA

GO term: polyamine biosynthetic process
The chemical reactions and pathways resulting in the formation of polyamines, any organic compound containing two or more amino groups.
Identifier: GO:0006596
Synonyms: polyamine anabolism; polyamine biosynthesis; polyamine formation; polyamine synthesis
Parent terms: is a polyamine metabolic process; is a biogenic amine biosynthetic process
